Pelizaeus-Merzbacher disease
Mus musculus, Alliance of Genome Resources disease annotations

A hypomyelinating leukodystrophy characterized by impaired myelin formation, nystagmus, spastic quadriplegia, ataxia, and developmental delay that has material basis in mutation in the PLP1 gene on chromosome Xq22.

Identifier: DOID:3210
Synonyms: Cockayne Pelizaeus Merzbacher Disease; diffuse familial brain sclerosis; HLD1; hypomyelinating leukodystrophy 1; PMD; sudanophilic leukodystrophy
Parent terms: is a hypomyelinating leukodystrophy; is a X-linked recessive disease
Evidence codes: IEA electronic annotation; TAS traceable author statement

Associated genes (1):
- Plp1 (proteolipid protein (myelin) 1): implicated, TAS (Tg(Plp)66Kan) PMID:17133418; TAS (Plp1<tm1Frca>) PMID:18835559; TAS (Tg(Plp)72Kan) PMID:20091761; 3 more | implicated via orthology, IEA based on PLP1 (Hsa)
